Organism: Danio rerio
Source: Alliance of Genome Resources curated wild-type expression
Aspect: zebrafish anatomy

Genes expressed here (1):
- mep1a.1 (meprin A, alpha (PABA peptide hydrolase), tandem duplicate 1): (Adult, immunohistochemistry) PMID:20098618

Further genes annotated to more specific terms (14):
- amn (amnion associated transmembrane protein)
- cftr (CF transmembrane conductance regulator)
- cse1l (chromosome segregation 1 like)
- cubn (cubilin (intrinsic factor-cobalamin receptor))
- dab2 (DAB adaptor protein 2)
- fabp2 (fatty acid binding protein 2, intestinal)
- nrg1 (neuregulin 1)
- slc2a2 (solute carrier family 2 member 2)
- slc34a2a (solute carrier family 34 member 2a)
- slc34a2b (solute carrier family 34 member 2b)
- slc3a1 (solute carrier family 3 member 1)
- slc7a9 (solute carrier family 7 member 9)
- stra6l (STRA6-like)
- tpte (transmembrane phosphatase with tensin homology)

Structure: brush border epithelial cell
Identifier: ZFA:0009143
Synonyms: brush border epithelial cells
Parent terms: is a columnar/cuboidal epithelial cell
Child terms with annotated genes: enterocyte (14)
